Dry Eyes MP:0001337
Mus musculus, Enrichr library MGI Mammalian Phenotype Level 4 2024

Set type: genes associated with a phenotype
Resource: http://www.informatics.jax.org/

Genes (10):
Cidea Ctnnb1 Chd7 Soat1 Hsd3b1 Pltp Far2 Gfra2 Aqp5 Nrtn
